ICD10:E71
Homo sapiens, DISEASES (Jensen lab), knowledge channel; confidence from 1 to 5

Genes annotated directly (3):
- BCKDHA (branched chain keto acid dehydrogenase E1 subunit alpha): confidence 5, MedlinePlus | confidence 4, UniProtKB-KW
- BCKDHB (branched chain keto acid dehydrogenase E1 subunit beta): confidence 5, MedlinePlus | confidence 4, UniProtKB-KW
- DBT (dihydrolipoamide branched chain transacylase E2): confidence 5, MedlinePlus | confidence 4, UniProtKB-KW

Genes annotated directly: confidence 5, MedlinePlus (11):
- DLD (dihydrolipoamide dehydrogenase)
- MCEE (methylmalonyl-CoA epimerase)
- PCCB (propionyl-CoA carboxylase subunit beta)
- IVD (isovaleryl-CoA dehydrogenase)
- PCCA (propionyl-CoA carboxylase subunit alpha)
- MMUT (methylmalonyl-CoA mutase)
- MMAB (metabolism of cobalamin associated B)
- ABCD1 (ATP binding cassette subfamily D member 1)
- MMAA (metabolism of cobalamin associated A)
- PPM1K (protein phosphatase, Mg2+/Mn2+ dependent 1K)
- MMADHC (metabolism of cobalamin associated D)
